Gene list: +E2, CtS +E2, si10 -E2, si10
Species: Homo sapiens
Database: Enrichr library Enrichr Users Contributed Lists 2020
Set type: gene lists contributed by users
Resource: https://maayanlab.cloud/Enrichr

Genes (20):
- AXIN1 (axin 1)
- BIRC3 (baculoviral IAP repeat containing 3)
- CCND1 (cyclin D1)
- FOSL1 (FOS like 1, AP-1 transcription factor subunit)
- ID1 (inhibitor of DNA binding 1)
- ID2 (inhibitor of DNA binding 2)
- IL12A (interleukin 12A)
- IL1R1 (interleukin 1 receptor type 1)
- JAK2 (Janus kinase 2)
- KITLG (KIT ligand)
- MAP3K1 (mitogen-activated protein kinase kinase kinase 1)
- MAPK3 (mitogen-activated protein kinase 3)
- PIK3R3 (phosphoinositide-3-kinase regulatory subunit 3)
- RASGRP1 (RAS guanyl releasing protein 1)
- RET (ret proto-oncogene)
- RPS6KA5 (ribosomal protein S6 kinase A5)
- SETBP1 (SET binding protein 1)
- SHC4 (SHC adaptor protein 4)
- STK11 (serine/threonine kinase 11)
- VEGFA (vascular endothelial growth factor A)
